negative regulation of gene silencing (GO:0060969)
Drosophila melanogaster, FlyEnrichr library GO Biological Process GeneRIF

Set type: genes linked to the term through PubMed papers that mention both

Genes (19):
- dpp (decapentaplegic)
- Sik2 (Salt-inducible kinase 2)
- eya (eyes absent)
- ato (atonal)
- pbl (pebble)
- hpo (hippo)
- Myc (Myc)
- Akh (Adipokinetic hormone)
- myo (myoglianin)
- Sirt1 (Sirtuin 1)
- Sik3 (Salt-inducible kinase 3)
- CG3632 (uncharacterized protein)
- Clk (Clock)
- AGO1 (Argonaute-1)
- Dop1R2 (Dopamine 1-like receptor 2)
- Pkn (Protein kinase N)
- Fur1 (Furin 1)
- CrebA (Cyclic-AMP response element binding protein A)
- puff (puff)
